Organism: Homo sapiens
Source: Harmonizome
SNP-phenotype associations curated by ClinVar users from various sources

NR3C2 (Pseudohypoaldosteronism type 1 autosomal dominant)
HESX1 (Growth hormone deficiency with pituitary anomalies)
ERCC6 (Cockayne syndrome, type B)
FLNC (Myofibrillar myopathy, filamin C-related)
TGM1 (Autosomal recessive congenital ichthyosis 1)
FANCC (Fanconi anemia, complementation group C)
RUBCN (Spinocerebellar ataxia, autosomal recessive 15)
CDH15 (Mental retardation, autosomal dominant 3)
IQSEC2 (X-linked mental retardation 18)
MMUT (METHYLMALONIC ACIDURIA, mut(0) TYPE)
LRP5 (Osteopetrosis autosomal dominant type 1)
FGFR3 (Crouzon syndrome with acanthosis nigricans)
KCNH2, KCNQ1, SCN5A (Sudden infant death syndrome; A syndrome that is characterized by the sudden death of an infant that is not predicted by medical history and remains unexplained after a thorough forensic autopsy and detailed death scene investigation. (Human Disease Ontology, DOID_9007))
ACVRL1 (Pulmonary arterial hypertension related to hereditary hemorrhagic telangiectasia)
F2 (Prothrombin deficiency, congenital)
FANCI (Fanconi anemia, complementation group I)
DMP1 (Autosomal recessive hypophosphatemic vitamin D refractory rickets)
GATAD2B (Mental retardation, autosomal dominant 18)
ASPNAT (N-acetylaspartate deficiency)
FAT4 (Hennekam lymphangiectasia-lymphedema syndrome 2)
MOCS2 (Molybdenum cofactor deficiency, complementation group B)
HFE (Hereditary hemochromatosis)
MRE11 (Ataxia-telangiectasia-like disorder)
SIL1 (Marinesco-Sjögren syndrome)
TTPA (Ataxia with vitamin E deficiency; Ataxia with vitamin E deficiency (AVED) is a neurodegenerative disease belonging to the inherited cerebellar ataxias. It is mainly characterized by progressive spino-cerebellar ataxia, loss of proprioception, areflexia, and is associated with a marked deficiency in vitamin E. (Orphanet Rare Disease Ontology, Orphanet_96))
IER3IP1 (Microcephaly, epilepsy, and diabetes syndrome)
PRKAR1A (Pigmented nodular adrenocortical disease, primary, 1)
CFH (Basal laminar drusen; OMIM mapping confirmed by DO. [SN]. (Human Disease Ontology, DOID_2569))
GCH1 (GTP cyclohydrolase I deficiency)
LDB3 (Dilated cardiomyopathy with left ventricular noncompaction)

Collection: ClinVar Gene-Phenotype Associations
